USF1 (Homo sapiens): relations recorded in curated interaction databases

USF1 interacts with ADAMTS12 (IntAct/BioGRID) [PMID 26186194, 28514442, 33961781]; AFG3L2 (IntAct/BioGRID) [PMID 26496610]; APP (BioGRID) [PMID 21832049]; ASH2L (BioGRID) [PMID 17846119, 21653943]; ASS1 (IntAct/BioGRID) [PMID 26496610]; ATP5PD (IntAct/BioGRID) [PMID 26496610]; BAG3 (BioGRID) [PMID 23824909]; BATF3 (IntAct/BioGRID) [PMID 28514442, 33961781]; BPTF (BioGRID) [PMID 17846119, 21653943]; CCL18 (IntAct) [PMID 33179750]; CCL3L1 (IntAct) [PMID 33179750]; CCL3L3 (IntAct) [PMID 33179750]; CHD8 (BioGRID) [PMID 17846119, 21653943]; CIC (BioGRID) [PMID 29844126]; DICER1 (IntAct/BioGRID) [PMID 26496610]; E2F3 (BioGRID) [PMID 15014447]; ELAVL1 (BioGRID) [PMID 19322201]; EME1 (IntAct/BioGRID) [PMID 26496610]; EP300 (BioGRID) [PMID 17970752]; ESCO2 (IntAct/BioGRID) [PMID 26496610]; ESR1 (HPRD) [PMID 15111769]; ESR2 (BioGRID) [PMID 29509190]; EWSR1 (BioGRID) [PMID 24999758]; FBXO7 (BioGRID) [PMID 27503909]; FGFR3 (IntAct) [PMID 32814053].
USF1 interacts with FHL2 (IntAct/BioGRID) [PMID 28514442, 33961781]; FMO2 (BioGRID) [PMID 22242598]; FOS (IntAct/BioGRID) [PMID 25416956]; FOSL1 (IntAct/DIP/BioGRID/HPRD) [PMID 9160889, 25416956, 32296183, 33961781]; GTF2I (BioGRID/HPRD) [PMID 1961251, 9384587, 16943425, 21653943]; GTF2IRD1 (BioGRID) [PMID 17846119]; GTF3C1 (BioGRID) [PMID 17846119, 21653943]; H2AZ1 (IntAct/BioGRID) [PMID 30021884]; H3-3A (BioGRID) [PMID 36089195]; H3-3B (BioGRID) [PMID 36089195]; H4C1 (BioGRID) [PMID 30804502]; H4C11 (BioGRID) [PMID 30804502]; H4C12 (BioGRID) [PMID 30804502]; H4C13 (BioGRID) [PMID 30804502]; H4C14 (BioGRID) [PMID 30804502]; H4C15 (BioGRID) [PMID 30804502]; H4C16 (BioGRID) [PMID 30804502]; H4C2 (BioGRID) [PMID 30804502]; H4C3 (BioGRID) [PMID 30804502]; H4C4 (BioGRID) [PMID 30804502]; H4C5 (BioGRID) [PMID 30804502]; H4C6 (BioGRID) [PMID 30804502]; H4C8 (BioGRID) [PMID 30804502]; H4C9 (BioGRID) [PMID 30804502]; HCFC1 (BioGRID) [PMID 17846119, 21653943].
USF1 interacts with HDAC9 (IntAct/HPRD) [PMID 19303849]; HNF4A (BIND) [PMID 14988562]; HOMEZ (BioGRID) [PMID 32296183]; HRAS (IntAct) [PMID 32814053]; IGF2R (BIND) [PMID 12857727]; KAT2B (IntAct/BioGRID/HPRD) [PMID 19303849]; KIF21B (IntAct/BioGRID) [PMID 26496610]; KLC1 (IntAct/BioGRID) [PMID 28514442]; LAP3 (IntAct/BioGRID) [PMID 32296183]; MAP3K4 (IntAct/BioGRID) [PMID 26496610]; MAP3K7CL (IntAct/BioGRID) [PMID 32296183]; MAX (BioGRID) [PMID 21653943]; MCAT (BioGRID) [PMID 26496610]; MT-CO2 (IntAct) [PMID 26496610]; NFYA (HPRD) [PMID 12791656]; PARP1 (IntAct/BioGRID/HPRD) [PMID 19303849]; PCF11 (IntAct/BioGRID) [PMID 26496610]; PLEKHF2 (IntAct/BioGRID) [PMID 21516116]; PLXNA3 (IntAct/BioGRID) [PMID 26496610]; PML (BioGRID) [PMID 33961781]; PPA1 (HPRD) [PMID 19303849]; PPARGC1A (BioGRID) [PMID 12611894]; PPP1CC (IntAct) [PMID 19303849]; PRKDC (IntAct/BioGRID/HPRD) [PMID 19303849]; PRMT1 (BioGRID) [PMID 17846119, 21653943].
USF1 interacts with PSG1 (BioGRID) [PMID 26186194]; RBBP4 (BioGRID) [PMID 17846119, 21653943]; RBBP5 (BioGRID) [PMID 17846119, 21653943]; RBBP7 (BioGRID) [PMID 17846119]; RCL1 (IntAct/BioGRID) [PMID 26496610]; SETD1A (BioGRID) [PMID 17846119, 21653943]; SMARCA1 (BioGRID) [PMID 17846119, 21653943]; SMARCA4 (BioGRID) [PMID 16195385]; SMARCA5 (BioGRID) [PMID 17846119]; SNW1 (IntAct/BioGRID) [PMID 32296183]; SREBF1 (IntAct/BioGRID) [PMID 19303849]; STT3A (IntAct/BioGRID) [PMID 26496610]; SYCE1 (BioGRID) [PMID 33961781]; TAF6 (BioGRID) [PMID 17846119, 21653943]; TAF7 (DIP) [PMID 7824954]; TAOK2 (BioGRID) [PMID 30381292]; TCF3 (BioGRID) [PMID 9050988]; TCFL5 (BioGRID) [PMID 12923186]; TOP2B (IntAct/BioGRID/HPRD) [PMID 19303849]; TRAF2 (IntAct/BioGRID) [PMID 25416956]; TRIM11 (IntAct/BioGRID) [PMID 28514442, 33961781]; TRMT13 (IntAct/BioGRID) [PMID 26496610]; TRRAP (BioGRID) [PMID 17846119, 21653943]; UBQLN1 (IntAct) [PMID 32814053]; UBR4 (IntAct/BioGRID) [PMID 26496610].
USF1 interacts with USF2 (IntAct/BioGRID/HPRD) [PMID 8576131, 9053857, 15014447, 16943425, 17353931, 17846119 and 6 more]; WDR5 (BioGRID) [PMID 17846119, 21653943]; XCL1 (IntAct) [PMID 33179750]; XRCC5 (IntAct/BioGRID/HPRD) [PMID 19303849]; XRCC6 (IntAct/BioGRID/HPRD) [PMID 19303849]; ZNF644 (IntAct/BioGRID) [PMID 26496610].
USF1 is in a complex with USF2 (IntAct/CORUM) [PMID 14573800, 14681455].